# imidazolonepropionase activity

Organism: Homo sapiens
Source: Gene Ontology annotations
Aspect: molecular function
Evidence codes: IBA biological aspect of ancestor; IEA electronic annotation

Catalysis of the reaction: (S)-3-(4-oxo-4,5-dihydro-1H-imidazol-5-yl)propanoic acid + H2O = N-formimidoyl-L-glutamate + H+.

Genes annotated directly (1):
- AMDHD1 (amidohydrolase domain containing 1): enables, IEA; IBA

Identifier: GO:0050480
Parent terms: is a hydrolase activity, acting on carbon-nitrogen (but not peptide) bonds, in cyclic amides
